# ACVR1B

Organism: Mus musculus
Source: miEAA, miRTarBase mature

microRNAs (2):
- mmu-let-7a-5p
- mmu-let-7b-5p
